Relations of Homo sapiens MTX1 in curated interaction databases, through Pathway Commons

MTX1 interacts with A1BG (BioGRID) [PMID 34037656]; ACTB (BioGRID) [PMID 31536960]; ADCK1 (BioGRID) [PMID 27499296]; AIFM1 (BioGRID) [PMID 34079125]; AKAP1 (BioGRID) [PMID 34079125]; APLNR (IntAct/BioGRID) [PMID 28514442, 33961781]; APOOL (BioGRID) [PMID 27499296]; AQP3 (BioGRID) [PMID 33961781]; AREL1 (BioGRID) [PMID 34584540]; BSCL2 (BioGRID) [PMID 33961781]; BSG (BioGRID) [PMID 26186194, 34709727]; CACNG4 (IntAct/BioGRID) [PMID 26186194, 28514442, 33961781]; CD80 (BioGRID) [PMID 33961781]; CDK7 (BioGRID) [PMID 36042349]; CFTR (IntAct) [PMID 36012204]; CISD1 (BioGRID) [PMID 22939629]; CISD3 (BioGRID) [PMID 27499296]; CKAP4 (BioGRID) [PMID 31536960]; CLN8 (BioGRID) [PMID 23142642]; CLPP (BioGRID) [PMID 32628020]; COQ9 (BioGRID) [PMID 27499296]; COX7A2 (BioGRID) [PMID 31536960]; DDOST (BioGRID) [PMID 31536960]; DIABLO (BioGRID) [PMID 32877691]; DNAJC10 (BioGRID) [PMID 31536960].
MTX1 interacts with DNAJC11 (BioGRID) [PMID 35271311]; EDNRA (IntAct/BioGRID) [PMID 26186194, 28514442, 33961781]; EFNA4 (BioGRID) [PMID 33961781]; ESR2 (BioGRID) [PMID 29509190]; FFAR1 (BioGRID) [PMID 33961781]; FPR1 (BioGRID) [PMID 33961781]; GABARAP (BioGRID) [PMID 34037656]; GCGR (BioGRID) [PMID 33961781]; GHITM (IntAct/BioGRID) [PMID 28514442, 33961781]; GLMP (IntAct/BioGRID) [PMID 28514442, 33961781]; GNRH1 (IntAct/BioGRID) [PMID 28514442]; GPR12 (BioGRID) [PMID 33961781]; GPR182 (BioGRID) [PMID 33961781]; GPR45 (BioGRID) [PMID 33961781]; HCRTR2 (BioGRID) [PMID 33961781]; HCST (BioGRID) [PMID 33961781]; HLA-C (BioGRID) [PMID 33961781]; HLA-DPA1 (BioGRID) [PMID 26186194, 33961781]; HNRNPD (BioGRID) [PMID 31536960]; HTR2C (IntAct/BioGRID) [PMID 28514442, 33961781]; HTRA2 (IntAct/BioGRID) [PMID 31617661]; IL2RA (BioGRID) [PMID 33961781]; IMMT (IntAct) [PMID 17624330]; KCNIP4 (IntAct/BioGRID) [PMID 26186194, 28514442, 33961781]; LMBR1L (BioGRID) [PMID 31073040].
MTX1 interacts with LMNA (BioGRID) [PMID 32344865]; LPAR4 (IntAct/BioGRID) [PMID 28514442, 33961781]; LPCAT2 (BioGRID) [PMID 33961781]; LYPD3 (IntAct/BioGRID) [PMID 26186194, 28514442, 33961781]; MAGEA8 (BioGRID) [PMID 33961781]; MAP1LC3A (BioGRID) [PMID 34037656]; MAP1LC3B (BioGRID) [PMID 34037656]; MAP1LC3C (BioGRID) [PMID 29149599, 34037656]; MAS1 (IntAct/BioGRID) [PMID 28514442, 33961781]; MFSD4A (BioGRID) [PMID 33961781]; MICB (BioGRID) [PMID 33961781]; MICOS10 (BioGRID) [PMID 22114354, 31536960]; MICOS13 (BioGRID) [PMID 27499296]; MLNR (BioGRID) [PMID 33961781]; MTX2 (IntAct/BioGRID/HPRD) [PMID 10381257, 17510655, 34584540]; NDUFB5 (BioGRID) [PMID 31536960]; NDUFS1 (BioGRID) [PMID 31536960]; NDUFV1 (BioGRID) [PMID 31536960]; NECAB1 (BioGRID) [PMID 31536960]; OCIAD1 (BioGRID) [PMID 27499296, 32877691]; OMA1 (IntAct/BioGRID) [PMID 31617661]; OPA1 (BioGRID) [PMID 32877691]; OPRL1 (BioGRID) [PMID 33961781]; OPTN (BioGRID) [PMID 31723608]; P2RY10 (BioGRID) [PMID 33961781].
MTX1 interacts with PHB2 (BioGRID) [PMID 34079125]; PLEKHA4 (BioGRID) [PMID 31091453]; PLXNA4 (BioGRID) [PMID 31536960]; POMK (BioGRID) [PMID 26186194]; POTEF (BioGRID) [PMID 31536960]; PTH1R (BioGRID) [PMID 33961781]; PTH2R (BioGRID) [PMID 33961781]; RNF4 (BioGRID) [PMID 29180619]; RPN2 (BioGRID) [PMID 31536960]; RUSF1 (BioGRID) [PMID 33961781]; SAMM50 (IntAct/BioGRID) [PMID 17510655, 34037656]; SCCPDH (BioGRID) [PMID 31536960]; SFXN1 (IntAct/BioGRID) [PMID 29568061]; SIGLEC12 (IntAct/BioGRID) [PMID 28514442, 33961781]; SLC15A1 (IntAct/BioGRID) [PMID 28514442, 33961781]; SLC18A2 (BioGRID) [PMID 33961781]; SLC25A46 (BioGRID) [PMID 28057766]; SLC26A6 (BioGRID) [PMID 33961781]; SLC2A12 (IntAct/BioGRID) [PMID 28514442, 33961781]; SLC39A12 (IntAct/BioGRID) [PMID 28514442, 33961781]; SLC39A9 (IntAct/BioGRID) [PMID 28514442, 33961781]; SLC5A6 (BioGRID) [PMID 33961781]; SLCO4C1 (BioGRID) [PMID 33961781]; SPTAN1 (BioGRID) [PMID 31536960]; SPTBN1 (BioGRID) [PMID 31536960].
MTX1 interacts with SQSTM1 (BioGRID) [PMID 29149599, 34037656]; SURF1 (BioGRID) [PMID 32877691]; TMBIM4 (IntAct/BioGRID) [PMID 17353931]; TMEM108 (IntAct/BioGRID) [PMID 28514442, 33961781]; TMEM171 (IntAct/BioGRID) [PMID 26186194, 28514442]; TOMM22 (BioGRID) [PMID 31536960]; TOMM40 (BioGRID) [PMID 15644312]; TOMM5 (BioGRID) [PMID 31536960]; TRIM67 (BioGRID) [PMID 36215168]; UBQLN2 (BioGRID) [PMID 33277362]; UQCRC1 (BioGRID) [PMID 31536960]; UQCRC2 (BioGRID) [PMID 31536960]; VIPR2 (IntAct/BioGRID) [PMID 28514442, 33961781]; WDR5 (BioGRID) [PMID 33022573].
MTX1 is in a complex with APOO (CORUM) [PMID 26477565]; APOOL (CORUM) [PMID 26477565]; CHCHD3 (CORUM) [PMID 26477565]; CHCHD6 (CORUM) [PMID 26477565]; DNAJC11 (CORUM) [PMID 26477565]; IMMT (CORUM) [PMID 26477565]; MICOS10 (CORUM) [PMID 26477565]; MICOS13 (CORUM) [PMID 26477565]; MTX2 (IntAct/CORUM) [PMID 14681455, 26477565, 31387448]; SAMM50 (IntAct/CORUM) [PMID 14681455, 26477565, 31387448].